GO term: gamma-tubulin complex binding
Species: Danio rerio
Database: Gene Ontology annotations
Description: Binding to a gamma-tubulin complex.
Identifier: GO:0140496
Parent terms: is a protein-containing complex binding
Aspect: molecular function
Evidence codes: IDA direct assay

Genes annotated directly (1):
- mid1ip1b (MID1 interacting protein 1b): enables, IDA PMID:30174135
